microRNA set: Thyroid cancer
Species: Homo sapiens
Database: miEAA, miRPathDB KEGG mature

microRNAs (81):
- hsa-let-7a-5p
- hsa-let-7b-5p
- hsa-miR-106a-5p
- hsa-miR-1199-3p
- hsa-miR-1268a
- hsa-miR-1268b
- hsa-miR-1298-5p
- hsa-miR-130a-3p
- hsa-miR-138-5p
- hsa-miR-142-5p
- hsa-miR-143-3p
- hsa-miR-145-5p
- hsa-miR-146b-5p
- hsa-miR-150-3p
- hsa-miR-151a-5p
- hsa-miR-155-3p
- hsa-miR-181a-5p
- hsa-miR-193a-3p
- hsa-miR-193b-3p
- hsa-miR-196b-5p
- hsa-miR-199a-5p
- hsa-miR-19a-3p
- hsa-miR-200a-3p
- hsa-miR-200b-3p
- hsa-miR-200c-3p
- hsa-miR-200c-5p
- hsa-miR-206
- hsa-miR-20a-5p
- hsa-miR-214-3p
- hsa-miR-216b-5p
- hsa-miR-218-5p
- hsa-miR-224-5p
- hsa-miR-27a-3p
- hsa-miR-28-3p
- hsa-miR-28-5p
- hsa-miR-29a-3p
- hsa-miR-30a-3p
- hsa-miR-30d-3p
- hsa-miR-30e-3p
- hsa-miR-3148
- hsa-miR-3157-5p
- hsa-miR-34a-3p
- hsa-miR-34a-5p
- hsa-miR-34b-3p
- hsa-miR-34b-5p
- hsa-miR-34c-3p
- hsa-miR-34c-5p
- hsa-miR-365a-3p
- hsa-miR-3919
- hsa-miR-429
- hsa-miR-4328
- hsa-miR-4467
- hsa-miR-448
- hsa-miR-449a
- hsa-miR-450a-2-3p
- hsa-miR-451a
- hsa-miR-452-5p
- hsa-miR-4651
- hsa-miR-4682
- hsa-miR-4691-3p
- hsa-miR-4795-5p
- hsa-miR-487b-3p
- hsa-miR-494-3p
- hsa-miR-5003-5p
- hsa-miR-506-5p
- hsa-miR-543
- hsa-miR-550a-3p
- hsa-miR-5572
- hsa-miR-585-3p
- hsa-miR-6077
- hsa-miR-608
- hsa-miR-622
- hsa-miR-668-3p
- hsa-miR-6835-5p
- hsa-miR-708-5p
- hsa-miR-8068
- hsa-miR-891b
- hsa-miR-892b
- hsa-miR-9-3p
- hsa-miR-92a-3p
- hsa-miR-944
